clec5a
Homo sapiens, Harmonizome dataset GeneRIF Biological Term Annotations

C-type lectin domain family 5, member A. This gene encodes a member of the C-type lectin/C-type lectin-like domain (CTL/CTLD) superfamily. Members of this family share a common protein fold and have diverse functions, such as cell adhesion, cell-cell signalling, glycoprotein turnover, and roles in inflammation and immune response. The encoded type II transmembrane protein interacts with dnax-activation protein 12 and may play a role in cell activation. Alternative splice variants have been described but their full-length sequence has not been determined. [provided by RefSeq, Jul 2008] (NCBI Entrez Gene Database, 23601)

Set type: biological term
Association: gene-biological term associations from literature-supported statements describing functions of genes
Measurement: association by literature curation

Genes (2):
SPI1, CLEC5A
